Human immunodeficiency virus type 1 (KB-1 isolate): curated Gene Ontology annotations
Source: UniProt-GOA
Evidence codes: ISS sequence or structural similarity

host cell plasma membrane (cellular component, GO:0020002)
- env (Envelope glycoprotein gp160): located in, ISS

clathrin-dependent endocytosis of virus by host cell (biological process, GO:0075512)
- env: involved in, ISS

fusion of virus membrane with host plasma membrane (biological process, GO:0019064)
- env: involved in, ISS

viral protein processing (biological process, GO:0019082)
- env: involved in, ISS

virion attachment to host cell (biological process, GO:0019062)
- env: involved in, ISS
